# autosomal recessive nonsyndromic deafness 108

Organism: Mus musculus
Source: Alliance of Genome Resources disease annotations
Evidence codes: IEA electronic annotation

An autosomal recessive nonsyndromic deafness that has material basis in homozygous mutation in the ROR1 gene on chromosome 1p31.

Associated genes (1):
- Ror1 (receptor tyrosine kinase-like orphan receptor 1): implicated via orthology, IEA based on ROR1 (Hsa)

Identifier: DOID:0080263
Synonyms: autosomal recessive deafness 108; DFNB108; HEARING LOSS, AUTOSOMAL RECESSIVE 108; ROR1-RELATED CONDITION
Parent terms: is a autosomal recessive nonsyndromic deafness
